Organism: Bos taurus
Source: Gene Ontology annotations
Aspect: biological process
Evidence codes: IEA electronic annotation; ISS sequence or structural similarity

Genes annotated directly (2):
- ASIP (agouti signaling protein): involved in, ISS
- PDE2A (phosphodiesterase 2A): involved in, ISS

Genes annotated directly: involved in, IEA (5):
AGRP, MRAP2, PDE3A, APLP1, MGRN1

Further genes annotated to more specific terms (2):
ATP2B4 CRTC3

GO term: negative regulation of adenylate cyclase-activating G protein-coupled receptor signaling pathway
Any process that stops, prevents or reduces the frequency, rate or extent of an adenylate cyclase-activating G protein-coupled receptor signaling pathway.
Identifier: GO:0106072
Synonyms: negative regulation of adenylate cyclase-activating G-protein coupled receptor signaling pathway
Parent terms: is a negative regulation of G protein-coupled receptor signaling pathway; is a regulation of adenylate cyclase-activating G protein-coupled receptor signaling pathway
Regulates: negatively regulates adenylate cyclase-activating G protein-coupled receptor signaling pathway
Child terms with annotated genes: negative regulation of adenylate cyclase-activating adrenergic receptor signaling pathway (2)
